microRNA set: leukocyte chemotaxis (GO:0030595)
Species: Homo sapiens
Database: miEAA, GO Annotations indirect mature

microRNAs (130):
- hsa-miR-31-3p
- hsa-miR-6068
- hsa-miR-335-5p
- hsa-miR-6515-5p
- hsa-miR-548x-3p
- hsa-miR-1307-3p
- hsa-miR-6782-5p
- hsa-miR-26b-5p
- hsa-miR-548q
- hsa-miR-17-3p
- hsa-miR-509-5p
- hsa-miR-1914-3p
- hsa-miR-620
- hsa-miR-3688-3p
- hsa-miR-548ac
- hsa-miR-296-3p
- hsa-miR-1249-5p
- hsa-miR-5194
- hsa-miR-363-5p
- hsa-miR-218-5p
- hsa-miR-548aj-3p
- hsa-miR-1-3p
- hsa-miR-548h-3p
- hsa-miR-20a-5p
- hsa-miR-320a-3p
- hsa-miR-6733-5p
- hsa-miR-6737-5p
- hsa-miR-7152-3p
- hsa-miR-1270
- hsa-miR-548aq-3p
- hsa-miR-6791-5p
- hsa-miR-4802-3p
- hsa-miR-197-3p
- hsa-miR-4651
- hsa-miR-1226-3p
- hsa-miR-3200-3p
- hsa-miR-6783-5p
- hsa-miR-6822-5p
- hsa-miR-3148
- hsa-miR-6739-5p
- hsa-miR-26a-5p
- hsa-miR-320b
- hsa-miR-186-3p
- hsa-miR-6747-5p
- hsa-miR-34a-5p
- hsa-miR-325
- hsa-miR-548ae-3p
- hsa-miR-548at-3p
- hsa-miR-93-5p
- hsa-miR-651-3p
- hsa-miR-548j-3p
- hsa-miR-6830-5p
- hsa-miR-4531
- hsa-miR-7847-3p
- hsa-miR-18a-3p
- hsa-miR-20b-5p
- hsa-miR-98-5p
- hsa-miR-4664-5p
- hsa-miR-548v
- hsa-miR-27a-5p
- hsa-miR-6750-5p
- hsa-miR-6797-5p
- hsa-miR-5093
- hsa-miR-544b
- hsa-miR-1252-5p
- hsa-miR-7978
- hsa-miR-17-5p
- hsa-miR-6819-5p
- hsa-miR-628-3p
- hsa-miR-423-5p
- hsa-miR-608
- hsa-miR-509-3-5p
- hsa-miR-4308
- hsa-miR-8059
- hsa-miR-4668-5p
- hsa-miR-4292
- hsa-miR-6738-5p
- hsa-miR-490-5p
- hsa-miR-342-5p
- hsa-miR-548am-3p
- hsa-miR-6845-3p
- hsa-miR-610
- hsa-miR-548ay-3p
- hsa-miR-605-5p
- hsa-miR-876-3p
- hsa-miR-6880-5p
- hsa-miR-30c-1-3p
- hsa-miR-4662a-3p
- hsa-miR-1184
- hsa-miR-590-3p
- hsa-miR-4418
- hsa-miR-18a-5p
- hsa-miR-92b-3p
- hsa-miR-106b-5p
- hsa-miR-4330
- hsa-miR-3907
- hsa-miR-194-5p
- hsa-miR-548z
- hsa-miR-6812-5p
- hsa-miR-2681-3p
- hsa-miR-106a-5p
- hsa-miR-503-3p
- hsa-miR-6745
- hsa-miR-3153
- hsa-miR-526b-3p
- hsa-miR-19a-3p
- hsa-miR-4471
- hsa-miR-570-3p
- hsa-miR-548d-3p
- hsa-miR-6890-5p
- hsa-miR-519d-3p
- hsa-miR-3682-5p
- hsa-miR-324-5p
- hsa-miR-1976
- hsa-miR-548bb-3p
- hsa-miR-455-3p
- hsa-miR-548ah-3p
- hsa-let-7c-5p
- hsa-miR-760
- hsa-miR-571
- hsa-miR-1245b-3p
- hsa-miR-323a-5p
- hsa-miR-4299
- hsa-miR-193a-3p
- hsa-miR-27b-3p
- hsa-miR-1200
- hsa-miR-4683
- hsa-miR-4456
- hsa-miR-1303
- hsa-miR-4324
